Organism: Homo sapiens
Source: Enrichr library Rare Diseases AutoRIF Gene Lists
Set type: genes associated with a disease
Resource: https://amp.pharm.mssm.edu/geneshot/

Genes (103):
- ABO (ABO, alpha 1-3-N-acetylgalactosaminyltransferase and alpha 1-3-galactosyltransferase)
- APC (APC regulator of Wnt signaling pathway)
- ASTE1 (asteroid structure-specific endonuclease 1)
- ATF6 (activating transcription factor 6)
- ATG12 (autophagy related 12)
- ATM (ATM serine/threonine kinase)
- ATP11A (ATPase phospholipid transporting 11A)
- ATP13A5 (ATPase 13A5)
- ATP2A1 (ATPase sarcoplasmic/endoplasmic reticulum Ca2+ transporting 1)
- ATP2A2 (ATPase sarcoplasmic/endoplasmic reticulum Ca2+ transporting 2)
- ATP2B2 (ATPase plasma membrane Ca2+ transporting 2)
- ATP2B3 (ATPase plasma membrane Ca2+ transporting 3)
- ATP2C1 (ATPase secretory pathway Ca2+ transporting 1)
- ATP2C2 (ATPase secretory pathway Ca2+ transporting 2)
- ATP9B (ATPase phospholipid transporting 9B)
- BAD (BCL2 associated agonist of cell death)
- BRCA1 (BRCA1 DNA repair associated)
- BRCA2 (BRCA2 DNA repair associated)
- C3 (complement C3)
- CA2 (carbonic anhydrase 2)
- CAD (carbamoyl-phosphate synthetase 2, aspartate transcarbamylase, and dihydroorotase)
- CASP3 (caspase 3)
- CAST (calpastatin)
- CD44 (CD44 molecule (IN blood group))
- CDH2 (cadherin 2)
- CFP (complement factor properdin)
- CIC (capicua transcriptional repressor)
- CKAP4 (cytoskeleton associated protein 4)
- CLDN1 (claudin 1)
- CLDN4 (claudin 4)
- CSK (C-terminal Src kinase)
- CTNNB1 (catenin beta 1)
- DSC1 (desmocollin 1)
- DSC2 (desmocollin 2)
- DSG3 (desmoglein 3)
- DSP (desmoplakin)
- EFS (embryonal Fyn-associated substrate)
- FES (FES proto-oncogene, tyrosine kinase)
- FURIN (furin, paired basic amino acid cleaving enzyme)
- GNAS (GNAS complex locus)
- GSTT1 (glutathione S-transferase theta 1)
- HEBP1 (heme binding protein 1)
- HLA-A (major histocompatibility complex, class I, A)
- HLA-B (major histocompatibility complex, class I, B)
- HLA-DRB1 (major histocompatibility complex, class II, DR beta 1)
- IFT122 (intraflagellar transport 122)
- IL33 (interleukin 33)
- IL6 (interleukin 6)
- IL6ST (interleukin 6 cytokine family signal transducer)
- IRF6 (interferon regulatory factor 6)
- ITCH (itchy E3 ubiquitin protein ligase)
- ITPR1 (inositol 1,4,5-trisphosphate receptor type 1)
- KCNH2 (potassium voltage-gated channel subfamily H member 2)
- KCNQ1 (potassium voltage-gated channel subfamily Q member 1)
- KIT (KIT proto-oncogene, receptor tyrosine kinase)
- LAT (linker for activation of T cells)
- LPP (LIM domain containing preferred translocation partner in lipoma)
- MAK (male germ cell associated kinase)
- MAL (mal, T cell differentiation protein (MAL blood group))
- MARCO (macrophage receptor with collagenous structure)
- MC1R (melanocortin 1 receptor)
- MLANA (melan-A)
- MPI (mannose phosphate isomerase)
- MSN (moesin)
- MTHFR (methylenetetrahydrofolate reductase)
- MTR (5-methyltetrahydrofolate-homocysteine methyltransferase)
- MTRR (5-methyltetrahydrofolate-homocysteine methyltransferase reductase)
- MYBPC3 (myosin binding protein C3)
- MYH7 (myosin heavy chain 7)
- NFE2L2 (NFE2 like bZIP transcription factor 2)
- NOTCH1 (notch receptor 1)
- NQO1 (NAD(P)H quinone dehydrogenase 1)
- ORAI1 (ORAI calcium release-activated calcium modulator 1)
- P2RY2 (purinergic receptor P2Y2)
- PAM (peptidylglycine alpha-amidating monooxygenase)
- PIP (prolactin induced protein)
- PKP2 (plakophilin 2)
- PNP (purine nucleoside phosphorylase)
- POMC (proopiomelanocortin)
- POR (cytochrome p450 oxidoreductase)
- PRKN (parkin RBR E3 ubiquitin protein ligase)
- PTEN (phosphatase and tensin homolog)
- PTK2 (protein tyrosine kinase 2)
- REN (renin)
- RYR1 (ryanodine receptor 1)
- RYR2 (ryanodine receptor 2)
- RYR3 (ryanodine receptor 3)
- SCN5A (sodium voltage-gated channel alpha subunit 5)
- SHMT1 (serine hydroxymethyltransferase 1)
- SP1 (Sp1 transcription factor)
- SP3 (Sp3 transcription factor)
- SQSTM1 (sequestosome 1)
- STAR (steroidogenic acute regulatory protein)
- STIM1 (stromal interaction molecule 1)
- TERT (telomerase reverse transcriptase)
- TFE3 (transcription factor binding to IGHM enhancer 3)
- TG (thyroglobulin)
- TNF (tumor necrosis factor)
- TP63 (tumor protein p63)
- TTPA (alpha tocopherol transfer protein)
- UCHL1 (ubiquitin C-terminal hydrolase L1)
- XBP1 (X-box binding protein 1)
- YY1 (YY1 transcription factor)

Gene set: Hailey-Hailey disease
